ZNF667 (zinc finger protein 667)
Homo sapiens, ChEA3 tissue library, osteoblast

Content: genes co-expressed with the factor in samples of this tissue

Co-expressed genes (300):
TMEM67, ZNF875, SCAND2P, NBPF12, ZNF44, ZC3H6, ZNF470, NPIPB4, SPPL2A, LGALS8, NHLRC3, SH3BP5, ZNF528, SLC25A36, ZNF83, ZFP90, SLC16A4, INSIG2, SUMF1, IQSEC1, LRRC37A3, RRM2B, EFHC1, ZNF559, ZNF585B,
ZNF404, ZNF135, BBS2, HYDIN2, ZNF160, TCTN1, POLN, RNPC3, ZNF677, CFAP44, CMYA5, ATOSA, ZNF397, SH3YL1, RSPH3, ZNF846, POLI, RNF170, SAMD8, CEPT1, RABL2A, GS1-124K5.10, SPEF2, ZNF225, ZNF333,
KLF8, ZNF224, IFT80, AC024560.3, IDS, ZNF841, ZSCAN30, RP11-632K20.7, CCDC180, ZFP14, KIAA0753, PPP1R3C, C2orf92, ZNF701, POLR1HASP, DNAH1, ZNF461, SPTBN4, ZNF37A, ZNF471, BMI1, ZFYVE28, EFCAB6, SERINC1, ZNF529,
CCPG1, GALC, CARF, ABCB6, ARRDC4, KDM3A, SEMA3C, LRRC27, N4BP2L2, FGF14, AMT, DISP1, GOLGA8N, ARID4A, RCOR3, PNMA2, DNAAF11, EGLN1, PCNX4, ERCC5, PPIP5K1, CLN5, RAB22A, SLC5A3, TAPT1,
DENND6B, CCDC162P, RIOK3, PARP6, ZSCAN26, AMY2B, ZNF432, SLC35A3, FAM20B, BMS1P1, RNF215, ZNF84, NADK2, CLIP4, TMEM106B, DYNC2LI1, ZNF7, CEP126, TP53INP1, DMTF1, AF011889.5, ZNF577, ZNF493, ZMYM6, RUFY3,
GTF2IRD2B, MKLN1, RP11-49C9.2, CFAP70, TMEM59, ADAM17, UBAP1L, ACOX2, UHRF2, KRIT1, ARL6, CUBN, FBXL20, DHX32, ZNF441, PLEKHH2, SKIL, BHMT, ESR1, ZFP82, SCART1, ZNF571, UBE2Q2P2, ANKRD10, DDHD1,
UBN2, CATSPER2, UBL3, RNF103, ZNF337, STX7, ZNF37BP, CCDC144BP, ZNF585A, FAM227A, GCC2, KLHL3, GINM1, IFNAR1, ZNF606, DRC3, ANKZF1, AC097374.2, WSB1, PDZD7, CCDC191, CATSPERE, ACAD11, ANKRD12, DIP2A,
FUCA1, CCNG2, ZNF347, ZNF568, C18orf32, NAALADL2, HSPA4L, RP11-44F14.1, PCMTD1, RP4-800G7.2, SCAI, PAPPA2, PDCD6IP, UBE2Q2P1, ZSCAN18, RSKR, ABCA2, BBS1, GLG1, TTC14, CREBL2, PRSS53, OGA, ARHGEF37, TXNIP,
ZFP28, PPP1R3E, GOLGB1, MMAA, CDON, TTC21A, RUNX1, TLR6, SPIN3, SESN3, KRR1, DMGDH, ALPK1, ZFP2, ZNF638, MTX3, ZNF654, DDR2, GTF2IRD2, TTBK2, PPM1A, CRMP1, CTD-2245F17.3, BCLAF3, STAG3L5P,
ATG14, CERT1, USP35, ZKSCAN1, RORA, GOLGA6L5P, CFL1P1, PEX1, TTLL3, SUPT7L, ZNF546, FAM13B, KCTD18, CEP95, SYN3, BNIP3L, RP11-726G1.1, TMX4, CD47, EFCAB7, ARHGAP32, LRRC37BP1, KDM4C, TOR1AIP1, TBC1D3B,
LMBRD2, OSBPL3, GFRA1, ZNF780B, ZNF570, ANAPC4, ITGBL1, TRIM66, DHX40, CCN5, ELMOD3, CSAD, SLC25A27, ITGB5, ZNF91, CAMK1D, TP53BP1, GALNT12, MXI1, PMEPA1, ZNF415, ZNF181, MZF1, RP11-266K4.1, AFTPH,
HERC2P9, MEGF6, IFITM10, GPR155, TRPC1, PIGG, DEGS2, SAMD9L, KCNMA1, ABCA7, CCDC39, SNX14, DDHD2, ARVCF, CSPG4P12, TAS2R4, HLA-L, ZMAT3, ZNF605, CAPS, RALGAPA1, AGGF1, TOGARAM1, ZNF790, CFAP96
